# pyridoxal 5'-phosphate salvage

Organism: Candida dubliniensis CD36
Source: Gene Ontology annotations
Aspect: biological process
Evidence codes: IEA electronic annotation

Any process that generates pyridoxal 5'-phosphate, the active form of vitamin B6, from derivatives of it without de novo synthesis.

Genes annotated directly (2):
- BUD16 (putative pyridoxal kinase): acts upstream of or within, IEA
- CD36_61840 (putative pyridoxal kinase): acts upstream of or within, IEA

Identifier: GO:0009443
Synonyms: pyridoxal 5' phosphate salvage
Parent terms: is a pyridoxal 5'-phosphate biosynthetic process; is a metabolic compound salvage
